Set: Chromosome 21 uniparental disomy
Species: Homo sapiens
Database: Enrichr library Rare Diseases AutoRIF Gene Lists
Set type: genes associated with a disease
Resource: https://amp.pharm.mssm.edu/geneshot/

Genes (13):
APP, IRF6, FLT3, CEL, JAG1, RIPK4, PAX5, ETV6, CHUK, SMAD1, CDKN2A, UBE3A, IKBKB
